# mitotic metaphase chromosome alignment

Organism: Saccharomyces cerevisiae S288C
Source: Gene Ontology annotations
Aspect: biological process
Evidence codes: IBA biological aspect of ancestor; IEA electronic annotation

A chromosome localization process whereby chromosomes are positioned in a specific order and orientation at the metaphase plate (spindle equator), during mitotic chromosome segregation. This alignment ensures that each daughter cell will receive the correct number of chromosomes during cell division.

Genes annotated directly (4):
- CSE4 (centromeric DNA-binding histone H3-like protein CSE4): involved in, IBA
- HHT1 (histone H3): involved in, IBA
- HHT2 (histone H3): involved in, IBA
- KIP3 (tubulin-dependent ATPase KIP3): involved in, IEA

Further genes annotated to more specific terms (19):
ASK1, CDC28, CSM1, DAD1, DAD2, DAD3, DAD4, DAM1, DUO1, HSK3, IRC15, MAD1, MIF2, NDC80, NUF2, SPC105, SPC19, SPC34, STU2

Identifier: GO:0007080
Parent terms: is a metaphase chromosome alignment; is a mitotic cell cycle process; part of mitotic sister chromatid segregation
Child terms with annotated genes: attachment of mitotic spindle microtubules to kinetochore (19); microtubule plus-end directed mitotic chromosome migration (2); repair of mitotic kinetochore microtubule attachment defect (1)
